AQR HepG2
Homo sapiens, ENCODE eCLIP, as collected in the RBP Gene Set Collection v1.0

Content: genes whose RNA carries reproducible eCLIP peaks of the protein in the named cell line

Bound RNAs (3373):
KRI1, PPP2R1B, ASGR1, ZNF731P, SLC23A1, TRIM15, CDK9, CD46, CPSF7, SOX2-OT, ACADM, TNFAIP1, UQCRC2, MXRA8, HINT1, SNHG29, TRAPPC4, ATRAID, FBXO38, AFF1, POLM, PSMD12, RAB11B, ZC3H11A, DAPK3,
ERBIN, EVPL, MSRB1, TMEM86B, SCLY, TMEM150A, GPS2, HSPD1, CWC15, PSAP, ZNF335, HDAC6, MOGAT3, SKI, EHBP1, ACTR2, CDC42EP1, MRPS34, DYNC1LI2, GPX2, NPM1, GATD1, GPC3, FBXL21P, IGF2R,
GUK1, KHDRBS1, GALE, PTGES2, PGAM1, ACTR1B, CCT2, STC2, DYNC1H1, ANAPC11, FAM120A, ITIH3, PRMT2IP, USP6NL, SLC38A5, MYL6, SNRPA, FANCA, UBP1, ATP6V0C, TKFC, ZMYND19, TPX2, PPP1R21, ETV4,
BRPF3, SURF4, RIC8A, EIF2B4, NSUN2, CLPTM1, SLC25A39, SOX18, SDC4, POMT2, APOA2, LRRC75B, ANXA5, KAT6A, BRD9, MPST, MEA1, ZNHIT3, ZFYVE21, CHKB, ZC3H7A, CLASRP, SH3PXD2A, ELP1, VRK3,
CNN3, NHSL1, TBX3, CYTH2, WDR83OS, MIR6747, DEAF1, NOP16, LONP2, NPHP4, TLN1, HGFAC, ERH, GTF3C2, NMT1, RBM6, RHBG, GPT2, PGK1, APLP2, DPM1, CARD9, DDX42, PRKAB2, TRIM26,
PSMD8, CAPRIN2, PGD, SMARCD2, TUSC2, ITGA2, NEDD8, HDAC5, DUSP9, SEC61G, HMOX2, HDLBP, ELF1, ARPC4-TTLL3, TOLLIP, INTS15, ZFP91, TRPC4AP, ARHGAP1, PLEKHG2, UBXN4, ZFAND5, ST13, SERPINA3, PNCK,
SPSB3, ASL, ABCF2-H2BK1, PHACTR2, FBRSL1, RPL34, TMBIM1, EIF3D, ENO1, KMT2A, AK3, SNHG5, BRD4, TOMM40L, PER2, PROX1, CCT5, FMC1-LUC7L2, MARK3, C2, METTL22, PAIP2, TICRR, CALM3, ATP5ME,
STX16-NPEPL1, SHPRH, ERBB3, EDEM2, TMEM161A, ENPP3, RBM4, SPAG16, NELFE, CEP43, ERLIN2, NIPSNAP2, HELZ, SNHG7, RDH13, RPS10, ODR4, MIEF1, CNKSR3, JAGN1, SNRNP200, NSD2, SNHG1, ATF6B, RBFA,
PLIN3, ESPN, SLC39A5, CST3, LMNB2, PHPT1, SORL1, AP1M1, TXN, ZNF764, SERPINB1, TRIM47, ANKRD17, PSME3, TSPAN9, XPOT, ZNF638, CCDC142, RPL19, ARHGAP45, SLC30A10, SPTLC1, HADHA, PRXL2B, RPS27,
BRF1, MRTFB, SUGP2, MAP3K8, HLF, FOXA2, PRMT1, MAST2, DEF8, KDELR1, NET1, SOCS1, GBA2, SYNCRIP, ECH1, TMEM201, OAF, WRNIP1, STRN4, ROCK2, EIF2B5, TEX22, GSTK1, ALDH18A1, PCMTD2,
SLC6A8, E2F1, AHDC1, ZNG1B, ZCCHC2, CUL7, LRP1, CEP85, AFG3L2, COQ9, EIF3L, MRPS15, TRIM4, KPNA2, RPS23, ISM2, PLA2G12A, SMPD4, TRIB3, H2BC8, FAM193A, SYNJ2, NDUFS7, DNAJB1, SLC39A4,
TRIM38, PKD1, ESRP2, METTL3, AGMAT, ACBD4, MIR6737, WDR59, NRDC, PDAP1, SGK2, DNAJC25-GNG10, SOX13, ASXL1, TNKS, ZBTB7B, FAM114A1, AIFM2, MAPK8IP3, PROSER3, ATAD2, LRRC8D, AXIN2, CYB5A, POLD4,
TRIM39, HDAC10, COPE, ACAT2, NUCKS1, SCML1, SFI1, JAK3, DDX3X, TTC3, ANKS3, FBXO31, PRPSAP1, DNAJC3, RELA, METTL26, FUBP3, TUBGCP2, GGCX, EGR1, P4HA1, RBIS, SOX9, SPIRE2, RAD23A,
TRIM44, ZNF503, NME1-NME2, ARRDC1, KAT2A, HPN, POLR2C, CYB561D2, SEPTIN9, PPP4R1, TPTEP2-CSNK1E, ZNF548, KMT2E, NPRL2, ZDHHC5, RAB17, PIEZO1, HNRNPR, TAB1, APOC3, RERE, AGT, FAM117B, NUTF2, FRMD8,
LRPPRC, MAP3K11, TFDP1, SLC38A10, CC2D1A, PRMT5, GSS, ZDHHC4, MUS81, MIR1292, SPOUT1, CUL9, DUSP11, KLF10, RILPL1, EIF6, PECR, ANAPC2, PUS7, MAGOHB, KDM3A, PARP1, XPO5, GNL3, NCLN,
RANBP1, SETD4, ABCA7, CCT3, QPCTL, NASP, RPS17, KIFC3, CSNK1E, HGS, RAB35, SLC2A1, YJU2B, OTUB1, PHKG2, DDB1, RNF114, SH2D4A, MAPK1IP1L, CCL20, APOE, NFX1, SLX1A, SAT1, ATL2,
NFE2L2, DCTN1, PFDN5, SHANK3, TMCC1, ARHGAP12, KPNA6, AKR1C1, TMC6, CENPU, NHERF1, MRPL46, STYX, MED1, P3H1, RNU2-4P, GOLGA4, NOC2L, KDM1A, ANAPC16, SRSF5, AMN, EEF2K, NDRG2, EPS8L2,
TAOK2, PHRF1, WDFY2, ATP9A, PRP4K, NCOA3, IFT54, CROCCP2, DDI2, EXOC7, PDIA5, MBNL3, UBC, FOSL2, ID3, XPNPEP1, ARHGAP4, MST1P2, PPP2R1A, CANX, INTS10, RPN2, NDUFA11, RBM33, PFDN4,
LRP3, RBM8A, PRKRA, AIP, ZNF511-PRAP1, ALDH2, AUP1, SLC9A8, NOL7, URI1, MARK4, CTNNBIP1, SUMO2, SNHG12, PLXNB2, ZNF598, RAB1A, AARS2, NCKAP1, HEXIM2, RBM39, PMM1, AMBP, FANCL, SLC13A5,
KANSL2, TERF2, DUT, MCM5, GPX4, ZNF841, ZNFX1, BANP, DENND10, RPL4, PHC2, AAMP, KANK1, RBM25, LSM8, TPD52L2, WASL, HDAC4, MRPL19, NARS1, ABCD4, AGAP3, TNIP1, SH3TC1, RPS13,
LGALS8, USP22, CCT7, SGTA, UBAP1, SMYD5, MCM4, MALSU1, SYMPK, PIH1D1, SRP54, VARS1, TRA2A, CAPRIN1, U2AF2, LINC01226, PPP1R15A, TMCO1, RAB8A, NEK9, MHENCR, DUS1L, PBXIP1, OS9, DVL3,
PVT1, PHF5A, PTPRN2, PRAG1, SLU7, RBM5, RANGAP1, BET1L, CXXC5, TOP2B, TRIM13, GTF2IRD1, RGS14, GLRX5, MOB1A, MATR3, UBAP2L, TNIP2, SLC12A7, TBC1D9B, RSF1, RNU6-33P, SULT1E1, IQSEC1, NEDD9,
HNRNPH1, UBE2D2, TK1, PVR, BSCL2, ARHGAP17, MMD, CSPP1, PRKAA2, WNK1, ARIH1, NAT9, C1orf174, INSIG2, ERBB2, PDIA4, NONO, CS, ZNF512, PSMD11, GRB7, RRP7A, TRMT1, ISYNA1, A1CF,
ANP32A, RNU5E-1, ANKRD11, PNKP, RILP, ALDH4A1, EXOSC9, ARRDC3, FBXO17, NAPG, ACSL4, GOSR2, CLK2, ZNF700, SMC5, AMPD2, NFKBIZ, GSTO1, MPHOSPH8, PCMT1, MAFK, PSMD7, BLOC1S5-TXNDC5, NUP133, ARL6IP6,
PDK1, SMG5, NPDC1, SFXN2, MRPS18A, DHX30, SF3A3, VHL, C11orf58, AMFR, SHROOM1, CNTNAP1, ACSL3, C1orf35, MIIP, SDC2, HDHD3, MRPS35, SRC, PLXNB1, DPYSL2, NOP58, NKD1, HDGFL2, DENND4B,
AFMID, ATG2A, ATP6V0B, HS1BP3-IT1, STOML2, CACNA2D4, TXLNA, JRK, COPS7B, KLHDC3, CDT1, CENPI, UBTF, CSRNP1, COPS5, SLC39A1, CCDC12, ZNF367, PLLP, LETM1, HEATR3, NECAB3, PIDD1, SUPT7L, METTL9,
CENPV, PPP4R3B, PCED1A, NOXA1, CHEK2, BCR, GGA2, SSC4D, JMJD8, COG1, ZYX, USP13, TBCK, ZMYND8, LYPLA2, DPCD, TPI1, GMEB2, PPP1CA, PIM3, RTF1, LIG1, BCAR3-AS1, ZFP36, HNRNPM,
POLR2J, FAM20C, RDH11, MACF1, IRF9, SEC63, PPIF, PLCG1, DIDO1, RUSF1, ATP7B, MVD, EEIG1, ATP13A3, SRSF6, PTPRF, SNRPD1, ASB1, RUFY1, AHCYL1, ORM1, SPRED2, TBC1D14, RPS28, RPL5,
ROMO1, TELO2, MCL1, MIR6789, ZFP90, COBLL1, PFKFB3, PSME4, THRAP3, COL18A1, SNHG19, SMARCD1, SLC38A2, GRWD1, FZD4, MATCAP1, CPD, ANGPTL8, GZF1, ZNF69, LPIN1, DOCK5, AZGP1, FMO5, TOMM7,
MAP2K7, FLNB, DDIT4, TACC3, TMF1, MIR6823, TRIM11, PTPRH, KMT5C, TRIM8, NFATC2IP, COMMD3-BMI1, PRDX6, AP5Z1, CFAP298, ALB, TPM1, NIP7, SAP30BP, DUS2, UBE2E1, CERS4, SYNGR2, CPSF4, EEF1G,
USP36, CPNE1, SEPTIN2, RNF126, ACBD3, HAX1, FBF1, DNMT1, NOC3L, FRG1CP, QDPR, OGT, BAIAP2L2, PHF10, WAPL, CALCOCO1, PHLDA1, MTHFD1, HM13, MED4, TIMCC, DPY19L1P1, MSH5-SAPCD1, SZT2, NEURL4,
ARHGEF16, TMEM14C, RSKR, DDX11, PIPOX, DKC1, ACIN1, ERGIC3, PLIN2, TDP2, MTA2, NELFCD, TULP4, ISL2, ERP29, RNF7, BIVM, C1orf122, SMPD4BP, OAZ1, LSM14A, DBI, SLC25A1, PROC, KIF18B,
ATP13A1, CLDND1, HDAC3, RRN3, POLR1D, SRGAP2, CALD1, ANP32E, SLC12A4, RPS10-NUDT3, SLC2A4RG, CEP170B, ABCF1, IGF2BP2, ALCAM, DUSP1, JMJD6, ESF1, OCRL, RAB5B, EIF2B1, DPY30, GATAD2B, TRIO, ARID3A,
CCDC102B, PPP1R14B, ARFGAP2, SLTM, ENSA, GCKR, DGKG, BCL6, RPL11, SLC2A3, CHID1, NPAS2, RPSA, GTPBP2, PDXDC1, TNFAIP3, EML4, SUZ12, ASB6, DAB2IP, DDX24, RANBP3, SCAF8, EML2, HMGCR,
CDKN1A, MIR6797, ATP5F1B, LMO7, STARD10, TBCD, UXT, SUN1, LINC00671, TONSL, CNOT11, USP21, RPS4X, PKN2, LAP3, ATRN, ENTPD5, F12, NFRKB, HIGD1A, HSPA5, NGDN, TMEM141, IBTK, GDI2,
NAB2, NBAS, ZNF226, NMRAL1, NELFA, EMC9, COQ8A, RPS26, ANXA6, SERPINF1, MARCKSL1, SMCHD1, XAB2, MEGF8, LPCAT1, CAPN10, ZBTB7A, MAZ, CDC5L, MTSS2, IST1, C8orf33, MIR4726, TRAF7, APOC1,
EIF5A, ABCC2, EPB41, SULT1A1, RSRC2, SPTSSA, CTSH, BBC3, NR2F1, TRAP1, ARID1B, EIF4A1, C1orf159, MEMO1, SLC66A1, CELSR3, MIR17HG, RNASET2, TGFBR3, SEC13, AP1AR, TP53I3, PHIP, CALM2, LCAT,
NPLOC4, STARD7, PCM1, RPL18A, SF3B1, ID2, OPLAH, COLGALT1, DTX2P1, LAMA5, MSL1, INTS6, RPL32, RAB5IF, PRPF38B, AEN, RSL1D1, N4BP2, CDCA8, MIR6824, RPL13A, ATP5F1A, FBXO2, INAVA, RAB42,
TKT, ADH5, ESRRA, REPIN1, SNX1, GABARAP, RPS6KB1, CNOT4, ATG9A, MPC1, ZCCHC8, SCYL1, TPR, CYCS, HSPA4, CALCRL-AS1, PRR13, NT5C3B, HNRNPA3, MCM3AP, ZNF516, RPS9, RNU6-1, ENTPD6, PCYT1A,
CSAD, CFDP1, RPS6, MIA2, ANKZF1, SLC2A6, R3HDM2, SLC38A3, FRY, PPP1CC, TCERG1, MYPOP, PRPF8, IWS1, BSG, KYAT1, CCDC183, TUBGCP6, MAGED1, GLYR1, GNAS, STAT3, SMC1A, SEMA4C, CYBA,
SMARCA1, DLG1, WDR12, SGSH, NAA15, LTBP3, LAMB1, TMEM214, SERPINA1, UBXN11, RBCK1, TIA1, PNISR, ARFGAP1, RTKN, GOLGA2, PLCXD1, FIP1L1, SLC16A3, CTPS1, PPP4C, FGA, DDX12P, KIF5B, RXRB,
PPP1R16A, TINAGL1, ENOSF1, DIP2B, FTCD, HSD17B12, NIPSNAP1, ITPRIPL1, WDR74, PABPC1, DNPH1, DNMT3A, DXO, MCRIP1, WSB1, LIMK2, PDCD5, MLLT6, UTRN, WNK4, DAXX, JMJD1C, OBSL1, ALG5, HSP90AA1,
TM9SF4, FBL, NOL8, ZGPAT, MBD3, GK, DLST, PACSIN2, RABGGTA, ZNF121, ZNF345, APOC2, AFG3L1P, HSPA8, ADSL, CYBC1, ZNF444, NOP2, NAGPA, YBX1, FAM209A, PSMA4, TNRC18, SEPTIN10, PTP4A1,
STX10, MIR6728, AGFG2, ZC3H4, FMNL2, CCS, TUBB, CFL1, U2SURP, MREG, FOXP4, POLR3GL, ACP1, TEAD3, YWHAQ, WBP11, CYP4F3, MIR3605, PIK3CD, CHMP6, RREB1, UBE2G2, RNF31, CCDC86, RBBP4,
MRPL33, WDR1, MTF2, CTNNB1, CCNG1, TRIM71, DNAJA2, CIRBP, SLC19A1, DYNC1I2, AGPAT3, CBX3, SINHCAF, PDIA6, EIF5B, CBR4, RPL35, GPN2, AIMP1, SLCO4A1, MXD4, RPL21, TGOLN2, SYVN1, ZNF800,
GLUD1, H3-3A, UQCRB, RRP1B, SENP3-EIF4A1, PRRC2B, GMFB, SLC50A1, YDJC, SNHG3, PMS1, TNFRSF1A, CNTROB, VPS29, PKDCC, WBP2, SLC5A6, BRD3, ZSCAN29, FANCI, B4GALT2, TRIM39-RPP21, LMTK1, SORBS3, PHF1,
BIRC7, PIAS4, BCOR, ZNF326, SCRIB, ZC3H18, RNU6ATAC, SRSF11, TLE1, RNU6-4P, DDRGK1, DTX3, HNRNPDL, L3MBTL3, GID8, P4HB, MYO1B, SLC26A1, TNKS2, DYNLRB1, SDHAP1, NACA, ACTN4, FXYD1, TBCA,
SEC31A, VPS28, CHMP1A, BTBD3, CRACR2B, ZNF282, RARA, INO80, MAU2, UNC13D, ANKRD10, NAA10, HMGB2, WDR5, KIF1C, AGO1, RPS11, NVL, HES1, MLXIP, RMND1, POLR2F, TEPSIN, VAMP3, RPL30,
ASPSCR1, CSTF1, VIRMA, WAC, MAP4K4, CHST13, FAM20A, DDX5, TF, USP8, GORASP2, MRPL43, DNAJC10, BRWD1, RALGDS, WFS1, HOOK2, HNRNPD, MORF4L1, PPP2R2D, WDR55, DYNC2I1, NCKIPSD, PTPN1, BST2,
SNORD68, RETREG2, MAPKAPK2, SRSF7, NUBP2, CIC, CDC34, STIP1, GSR, SUB1, F3, SNHG17, IGFBP1, NUFIP2, AURKB, PIP4P1, CDK5RAP1, GNPNAT1, ZNF354A, MYBBP1A, CAP2, POLG, PIK3R2, ACTG1, BZW1,
PTBP1, AGRN, MIER2, PREB, PLSCR3, ARPC2, SPECC1L, LARP4, MPHOSPH9, TCIRG1, KLHDC4, ITPRID2, PEDS1-UBE2V1, MRPS26, CCDC71, AMDHD2, ATP5F1D, TUBG1, ANKHD1-EIF4EBP3, MLX, STK25, ANXA4, LASP1, GPR108, PPT2,
RPS15, IPO4, ARFRP1, VAV2, FAM168B, DNAJB6, TYW1, VMA22, SNHG14, ZNF432, UNK, CITED2, PDXK, RPL27, PLEKHG3, VKORC1, RPS15A, HDAC11, STUB1, ZNF511, TUBA1B, IQCB1, SRPK1, SPATA20, ARHGEF2,
AHSG, DAGLB, RPL37A, HSPA9, GPI, G6PC1, MAP3K3, ENPP1, PPP2R5D, TAP2, SUPT16H, HSP90AB2P, PITPNB, IPO7, CCN2, JMJD4, ETV5, OTX1, CALU, HEPACAM, KDM2B, OGDHL, CASC3, RPLP2, NBPF15,
SULT2A1, F11, TTC38, ZPR1, GREB1, NME1, STAU1, POLR2H, HAUS5, COQ10A, CRLS1, MIR6815, COG7, DENND5A, PABPN1, SLX1A-SULT1A3, DHX9, PPIG, ACLY, RPL23, CTSD, FASTK, MYL6B, UQCRQ, WTAP,
HSD17B4, MAF1, PNPLA6, EEF2, ERF, DVL1, CTBP1, FAM50A, RPL15, ATP6V0A1, PLK1, DDX1, PABPC1L, BCAR1, MRI1, XPO6, PSMC6, VEGFA, MIR943, HMGN1, PFN1, SRSF10, NOP56, DOCK6, ORC6,
PRKDC, GTF3C2-AS2, HYAL2, HSPG2, DDAH2, SMLR1, KHDC4, ETF1, CBX1, LRP5, RPL13, KNOP1, SLC43A1, RHOC, PSMD4, STMN1, HS6ST1, VPS37C, CHRD, LINC00910, VSIG10L, PYCR2, EHMT1, RNF44, RNASEK-C17orf49,
SART3, FOS, FYTTD1, MTHFD1L, MST1, VPS54, SGSM2, BCL3, ACADSB, PSMA7, PKD1P6-NPIPP1, HIF1A, SUPT4H1, SORBS1, ARF5, TLK1, SLC25A3, TESC, PTTG1IP, BCAP31, PNPLA2, AHCY, TIMM44, NAP1L1, POLE4,
AGPAT1, MIR3916, PTMS, NISCH, TRMU, PUM1, RPS19, GLOD4, SLC4A2, PRPSAP2, DOT1L, PRDX5, PICALM, NPEPL1, HPR, MNMIP1, RAPGEF1, ABHD16A, FARSA, MALT1, MYH10, WWC2, YTHDF2, GOLGB1, SMARCC2,
RBM14-RBM4, PANK2, GABPB1-AS1, PCSK9, FBXL19, FNTA, ANP32B, ASNSD1, PHF23, TFR2, APOL2, SARDH, WDR4, ERCC2, DCP1A, ZNF581, PTP4A3, UBE2C, NDUFS8, PWWP3A, TOMM34, ATAD3B, RPL31, ZNF768, WEE1,
ABLIM1, NFKBIA, SLC29A4, MRPL38, ORC4, CARS2, GUCD1, UBE2I, KATNB1, ZNF512B, SPG7, CFAP298-TCP10L, TOP1MT, TNFRSF10B, CBX2, PDF, PLOD3, GRINA, BMS1, ADAR, SCAF4, HSPE1, RPL17-C18orf32, MSH6, THBS1,
UPF3A, PPM1G, TMBIM6, BAIAP2L1, ENY2, CHMP4B, EGLN3, TSEN54, DNAJC5, GRPEL1, BCCIP, OXA1L, TOMM20, CDS2, MIR6835, ENTPD4, CSNK1D, MIR6730, MRTO4, JPT1, CNOT8, TBL2, ABCC1, SLC17A9, ATP6V1G2-DDX39B,
ATP5MC3, MTREX, UPF3B, SKA3, EP300, SSBP4, BCL2L1, QSOX2, DPAGT1, MRPL45, SH3D19, FBRS, INF2, NUDC, RPL41, ATP5MJ, PCBP2, RPL36, RPL27A, RPS24, ZNF318, RAD54L, TMEM14B, YIPF3, PANK4,
RFNG, COPG1, AKIRIN1, EVA1A, MRPL10, DGCR8, EIF3B, RPL10, TRAPPC14, DNAJC11, RAB40C, PDIA3, SNHG4, MYO19, RUSC1, CAMK2G, FBXO41, NAV2, VARS2, TMED9, GOLPH3, GAA, HNF1A, ANGPTL4, ARPP19,
ABCC6, PLEKHA5, DNAJA1, BRD1, MIR3064, CCNK, BTF3, HIRA, CHORDC1, TPM4, EIF2AK1, WDR33, ZC3H14, B4GALT3, SEC16A, PYCR1, VMP1, ATP5F1C, STX16, LRRFIP1, DOCK1, ATN1, MIR636, SETD5, MCM3,
TSPAN14, RANBP2, CHD4, MGRN1, TP53RK, WDR81, ANXA2, FBXL3, TOR1A, TAX1BP1, ZNF689, MVB12B, ERCC1, PPP1R12A, LINC01572, RTEL1, FDXR, IER3, PSRC1, CAMK2N1, PPAN-P2RY11, ACAA1, AKR1C3, MRPS9, INTS4,
MTA1, OIP5-AS1, GAS5, PDLIM7, ETFB, TUT4, ERO1A, SELENOW, RXRA, MAGI1, NT5DC2, ACTB, STAG3L5P-PVRIG2P-PILRB, SCAF1, CCNYL1, BYSL, AXIN1, GDPD5, DGUOK, GDI1, POLR2E, DYRK2, OSBPL9, ATXN2L, CISD3,
CCNL1, SRRM2, JPT2, UBE2B, PRR5-ARHGAP8, MRRF, CCNL2, TLK2, MCM2, DSP, PHLDB3, ACAP3, HNRNPU, HNRNPK, MIR761, SQSTM1, ZNF217, XYLT2, MSH5, GRAMD1A, ZNF561, RNU6-6P, VEZF1, MAFA-AS1, TTLL4,
NUP153, TMCO6, KPNB1, NIFK, CRYZL2P-SEC16B, EPN1, ETS2, TCF3, VPS33B, EIF3J, PPP4R3A, UBQLN4, FLNA, NAT10, SMG1, CBX4, NCOA4, FST, CD2AP, SDC1, KANSL3, ACVR2B, ACTR5, CIRSR, USP35,
TFRC, SH2B1, BAG6, AMBRA1, YKT6, DPH7, PTPN12, FABP1, CNNM3, E2F4, UBXN1, EPB41L4A-AS1, HNRNPH3, APOL1, PHF19, MRPS23, GHITM, QPRT, GTF3C5, RPN1, LINC00261, AKT2, SLC22A23, HAGH, ZNRF1,
TPT1-AS1, CRIP3, TNRC6A, SRSF4, C19orf53, FREM1, CNPY2, UCK1, RPS16, CHMP5, DDX17, SNRPE, RPS18, BAZ1A, GOLGA7, NELFB, KLF6, CEP95, CHKA, COA4, LMAN1, NADSYN1, MLLT10, AMMECR1L, ASH1L,
SP3, MAT2A, ABCD3, TRIM25, SLC26A6, RAB2B, MRPL27, DDX39B, MOK, STX7, CYTH1, ZBED6, POLDIP2, FBXO11, C11orf98, ZNF500, SNRPC, CKS2, KDM2A, SCD, SKP1, PA2G4, JTB, FASN, NOLC1,
CFLAR, ZNF629, RNU6-39P, E4F1, ZFP36L1, ARMH4, NOP53, CNBP, PPP6R2, WDR75, USP34, STK11, RNF122, ZNF202, ITPR2, NUCLEOLIN, ASGR2, CDV3, GYG2, C5, AOPEP, UGT2B10, DHFR, ZFP36L2, KMT2D,
GCDH, COPB1, LYZ, USF2, DNAJC8, UBA2, QRICH1, IL1R1, RFX7, TRAF2, CUL3, SMARCC1, HLA-C, NOM1, EEF1A1, MZT2A, BECN1, VPS37D, RPS5, RNF166, NKTR, COMMD3, ARHGAP27, MAST3, METAP2,
NEK8, ANKMY2, SCARF2, PGP, CARD10, AMD1, SURF6, ZNRF3, DCP1B, SON, TOB1, IK, ENC1, SDF4, CCT6A, ANG, TTYH3, XRN2, MLXIPL, MORC3, PANK3, RPL23A, CHASERR, TCEAL3, PSMA3-AS1,
POLE, NFIL3, DDX54, SETD1A, PTMA, TCF7L2, RRP1, UCKL1, EPS15L1, PLXND1, DNAJA3, RPL14, GGA3, PNN, UBE2Q2P2, ECPAS, SLC25A36, MOV10, PI4KAP1, OST4, PPARG, DRAM2, CAT, PIM1, SIN3B,
KLF3, FUS, PABPC4, CD63, CABIN1, SUN2, VEGFB, SLC35D2, ZC3H7B, FBXL12, RPS12, TRIM27, RP9, SAFB, ADAM9, TMEM259, CHAF1A, BRD8, HNRNPC, FAM13A, YY1AP1, MRPL44, WWP2, SEMA3B, RAN,
SSRP1, MTMR4, SNTB1, EZH1, APEH, CHD6, TROAP, ERRFI1, RAE1, TNS3, ARRB2, ID1, TXNDC11, TMEM37, CTNNBL1, TMX3, SARNP, GARS1-DT, MAT1A, CAMSAP3, NOTUM, DICER1, HNRNPUL2-BSCL2, ARHGEF7, DARS1,
CXADR, NR5A1, PSMD2, MIER3, CREB3L2, DCUN1D4, TAF4, ALAD, SIGMAR1, SRP72, BCAM, ECHDC2, SFT2D1, GTPBP3, TMEM256, NRBP1, GRHPR, HNRNPA2B1, RNF216, NPIPB4, KIF22, ADM, VIL1, SMO, ARRB1,
SLC35D1, PNKD, DAZAP1, CIAO1, MTUS1, PAH, PPIA, RPAP1, SLC19A2, ZMIZ1, OSBPL2, ABCA5, SERPINE1, RAB14, CSNK2A1, SLC25A33, HAUS4, PAICS, SLC37A3, KIFC1, CLK1, ZNF687, RBM10, CPSF6, CDC27,
SRP14, ARHGEF10L, PHF14, NFE2L1, RPL7A, PES1, DDX46, TIMM50, FAM32A, CDR2, TBC1D8, MCM7, CTTN, L3MBTL1, HNRNPF, RSRP1, TFE3, ZKSCAN1, RING1, HPS1, FNDC4, FZD6, SELENBP1, APRT, MANF,
UBQLN1, RAMAC, EPAS1, CHST15, CTSB, ZNF83, TRIM24, UBL5, BMF, LPIN3, HYPK, WDR43, SLC5A9, NDUFS1, HUWE1, SNORD4A, CTSA, RICTOR, MBNL2, P3H4, FTH1, TPRA1, BAX, SHANK2, INS-IGF2,
DDX41, DLC1, YBX3, PGAP6, MAN1A1, CTBP1-DT, CTNNA1, ATP6V1G1, HSBP1L1, ADAT2, UBA1, RBM15, UBE2O, KRT8, TM9SF3, ASAP1, TRIP12, RPL8, STK24, KIAA0319L, CYB5B, FKBP11, CENPX, MSI2, PCGF3,
UBE2T, ZNF692, EWSR1, ELMO2, GPX3, SART1, DDR1, ZNF316, EIF4A3, GPATCH4, POLR3D, HECTD1, CDCA7, ACOX1, SNORD49B, MED13, PLEKHA1, RN7SKP173, PSMD1, MGAT4A, GALK1, AFF4, IMMT, SMARCAL1, AFDN,
PGF, STAMBP, NDRG1, KDM4B, INPP5E, MAPK3, DNM2, FN1, ALYREF, INPP5D, RBM19, DDX56, E2F6, ASDURF, EHMT2, NDUFAF8, SLC20A1, TECR, TMEM256-PLSCR3, SLC39A14, PSMB5, ERCC3, PEX5, RPS2, METTL17,
CSF3R, UNC119, RNF123, MAPK13, DCAF5, TRAM2, SNAPIN, PHB2, CDC45, SLC7A2, FLII, TNFRSF10D, THAP4, PTCD3, ZNF839, PLCB1, RPTOR, TBC1D17, PIGZ, SRP54-AS1, CNP, CBFA2T2, ING5, COMT, VGLL4,
SLC25A25, HNRNPA1, SMARCAD1, ALG3, CBX6, SCARB1, LTBR, AP3D1, REV1, PCNT, CDC25B, MAD1L1, TACC1, SND1, NR0B2, TRA2B, PHF3, RRP12, PYGB, CLDN12, ANPEP, EMD, KDM5A, MICALL2, CEBPZ,
UNC45A, CDK11B, BRD2, LINC00668, SPECC1L-ADORA2A, NEDD4L, ARFIP2, MLF2, LRIF1, FDFT1, TIMP3, AKAP8L, RRP36, SEC23A, LBHD1, PPIB, PILRB, TMEM219, PAGR1, IGF2BP1, DEDD2, HDGF, YY1, SLC2A8, DDX18,
ECHS1, GPAA1, TMEM94, TM4SF5, SEPTIN8, ITPA, ADIPOR1, AP2A2, CSNK1G2, TUBA1C, CHD1L, NT5C, NCSTN, COX5B, CRNKL1, TNS1, FAAP100, RHPN2, CUTA, PSMB1, RBM3, RPL3, PMFBP1, FAM169A, NDUFAF5,
DGCR2, NCOA5, H3-3B, SNRNP48, PCSK6, TAFA5, RPS6KB2, ZC3H3, ACSS2, VCP, UBR4, ZFAS1, MED25, GDF15, TENT4A, PPRC1, EPHX1, PPP1R12C, HK2, AJUBA, HPD, MSX1, STIM2, DNAJC25, ABCA2,
ZNF775, MIR6793, FOXJ3, TPM3, ZNF655, EIF4G1, ITIH2, AGPS, TTLL3, MDM2, MLST8, D2HGDH, TCF12, TMEM91, HSP90AB1, GLYCTK, PPP2R2A, PKD1P6, SREBF1, RCOR3, USP39, MDH1, SLC39A7, CLUH, ARHGDIA,
RPS8, PSME3IP1, GATAD1, RNU2-36P, CKB, ARAP1, RPS3A, RBP4, NAP1L4, AMT, CHEK1, ZIM2, PIK3R1, SRSF3, SHLD2, INO80B, TJP2, SUPT6H, AP1G2, GRIPAP1, LDHA, CNOT1, CSNK2A2, CDC16, PEX10,
HS1BP3, WDR73, GPR35, RHOT2, HMGN2, TGFB1, ACACA, PCNP, RCOR1, UBFD1, PACSIN3, RWDD2A, BPIFB2, SREBF2, SMAD3, IQGAP2, PNPO, NUP210, TMEM184B, HAPSTR1, SECISBP2, ATP1B1, WDR77, MRPL28, EIF1,
NCOA6, PPP6R1, PSMC4, GLO1, CHDH, RABL6, MLKL, YTHDC1, PHB1, PLEKHJ1, ATP5F1E, BTBD19, TAF10, TEX261, PRKAB1, MTX2, ACY1, NR1H4, CTNND1, LEAP2, TMEM123, IL17RB, NR2F6, MRPL34, FOXM1,
ORC3, NBR1, GET4, SLC4A11, MIR6775, RPL17, RPL29, HNRNPUL1, ZNF358, GRTP1, AGPAT5, RABGGTB, RPS14, TGIF2-RAB5IF, ZNF219, GMPPA, SLC22A31, ATP5PF, YIF1A, PRKCSH, PRR5, SLC12A9, ZNF207, FOXA3, SERINC2,
MRPL57, RPS21, MORC2, HDAC1, PFKL, ARL5A, GCN1, VASP, FARP1, TOP1, PCBP2-OT1, RPRD2, DDX6, PEG3, VCPKMT, SPRY1, CTDSP2, AZIN1, POLR3E, PEBP1, BTBD2, C20orf96, HNRNPUL2, SETD6, ZNF189,
MSMO1, NFAT5, BIVM-ERCC5, CLK4, BPTF, SSB, NGEF, ACSF3, SRP68, TOX3, SUPT20H, RNASE4, DCTN5, RNF213, PMF1-BGLAP, XYLB, RNF19A, CDK5RAP2, IRF3, EIF5, PDXP, AKR1C2, YAP1, FTSJ1, HCFC1,
STRN3, CLTC, KDM3B, MTOR, RNF40, RNASEK, EEF1D, MORF4L2, ATXN2, MCRIP2, CYP2W1, VPS13A, PCK2, NME2, NCOA2, GRK2, CPSF1, FOXA1, TXNDC5, RSAD1, CIT, NAPA, HSPE1-MOB4, SAC3D1, MGST1,
NEU4, CXXC1, GSPT1, ELP5, EPS8L3, F2, FTL, TRIP4, ZFP62, DPH1, ABHD3, EIF4A2, FDPS, ATXN7L3, CHN2, NME4, MMP15, NDUFS2, GANAB, SH3GL1, PC, CCDC61, CENPM, RPL38, EDF1,
BHLHE40, SAT2, SESTD1, SNRNP70, SP5, CDK2, EXOSC8, CLCN6, KRT18, PEDS1, F5, RPL35A, SNORD60, RPL39, SERPINF2, THOC2, PDPK1, ARMCX3, HOOK1, NFS1, SHPK, HPS4, SEC16B, BAMBI, KMT5A,
GAPDH, G3BP2, PTOV1, MCF2L, MPRIP, PBX2, RASSF1, LUC7L3, ACSL5, RFC1, PLEKHA7, MIR4728, ANKRD13D, RAVER1, TYK2, TBC1D9, SEMA6B, MYO18A, DLK1, BMP4, TCEAL4, UQCRC1, CHKB-CPT1B, MCTS2, SIAH2,
PCNA, NOP10, MED28, PNPLA3, BTG2, CDC37, PPAN, LDLR, NMT2, FADS1, SLC7A5, ABT1, PSMB4, GOPC, UTP6, SMARCA5, PSMD14, PTPA, PIP5K1A, FGFR4, TRIB1, INTU, IVD, PNRC1, NEDD8-MDP1,
NOL11, RIF1, KANSL1, MIR6787, SFSWAP, CYP27A1, RBM14, CD164, SLC25A10, DOK4, PSAT1, GAMT, SOAT2, SEC61A1, ANKLE2, RTF2, TMEM263, RNF214, USP10, GGT7, GPR107, GABARAPL2, IFFO1, KIF3B, DEK,
HP1BP3, DDX39A, ADAT3, HEXA, TIMMDC1, PTK7, PLXNA1, UGP2, TMUB1, SF3B3, NUMA1, CCT8, VPS25, SNHG25, DHCR7, IL32, MBD6, IMP4, MROH1, ZFAND2A, DHCR24, XPO1, XRCC5, ADRM1, HNRNPL,
PHAF1, SF3A2, ARFGEF2, SNORD48, SERPINA5, IFRD2, ELL2, PPP1R11, SRRT, FADS2, RNPS1, RAB11FIP4, MAVS, TIMELESS, RPGR, C19orf48P, GSTM4, HNF4A, GIGYF1, FCGRT, JUP, LAMC1, BCKDK, PKN3, LRRC41,
LINC01250, DPP9, USP31, MRPS2, MPHOSPH10, TOM1, HMGA1, KHNYN, TRAK1, CLUHP3, MAN2C1, PGRMC2, BIRC6, RAPGEF5, MEN1, UBE3A, SNHG6, HDAC2, YWHAE, PIN1, ATP5PB, RNU6-9, PLPP3, ADNP2, POLDIP3,
ENO2, CX3CL1, YAE1, MAP3K1, BPHL, TAF1D, MRPL18, PHKA2, TLE5, MRPL17, EPHA2, CIDEB, MTSS1, ABCG5, ITCH, RPF2, RNU6-25P, LRCH4, ERV3-1, GNB1, TRAF4, ADGRG6, SELENOP, MZT2B, RPL18,
CDKN1B, MIF, HHEX, MIR6805, TM4SF1, RCC1, PLOD2, ZBTB40, DAPK1, CP, YTHDF1, TJAP1, PRRC2A, RPLP1, RAP1GAP, TTI1, LUC7L2, BLCAP, TTC7A, SERPINA7, G3BP1, LRRC59, NUS1, SREK1, RTEL1-TNFRSF6B,
PWP1, ABCB6, NOP14, MRPS7, TAF1C, RSPRY1, BAHD1, UHRF2, IGF2BP3, FAN1, ZNF117, TNPO2, CENPT, C1QBP, RNU2-2, VDAC2, HDDC2, QARS1, ZFPM1, ADNP, CLIC1, EEF1B2, PCGF2, FKBP10, EPB41L5,
MRFAP1, GTF3C1, TSEN34, PGPEP1, SRRM1, TMEM106A, SNX6, PPP1R10, MIER1, ATF4, RPL37, DELE1, GAR1, CMIP, TOP2A, GOLGA3, RBM26, PLAGL2, SHMT2, ZCRB1, TCP1, ZDHHC9, MAPK12, ATP2C1, FASTKD4,
UBE2L3, RRBP1, SNHG16, KEAP1, LGR4, IRX3, NPC1, RAB4A, LRSAM1, DST, SCAF11, ARHGAP18, KIF1B, R3HDM4, SAFB2, P3H3, TGIF1, ZNF609, RASSF7, PLD2, ZCCHC14, ZNF331, TXNDC12, ABCD1, RBM12,
COX20, PTDSS2, TTC31, G6PD, BOK, MT2A, NOL12, MAPK14, NAA20, PSPH, NT5C3A, SF1, SPCS3, SLBP, ELL, PRKAR1A, TBC1D20, COASY, SFXN1, CSNK1A1, SSUH2, SNHG32, CCNY, ISOC1, C22orf39,
TRIM28, ARL6IP4, XBP1, ABHD12, SESN1, GRK6, AKAP8, UPF1, VWCE, DONSON, PLD1, ADISSP, LPIN2, SACK1G, TOR3A, MIR6773, APOB, CA5A, GALT, NDOR1, ATF7IP2, CARHSP1, AARS1, GPAM, PFAS,
DNAJC9, CSE1L, TMEM222, AKT1, HMGCS1, PELP1, CDK12, SLC35H1, ATP5PD, SF3A1, SLC25A5, RACK1, THOP1, AKAP1, SBF1, EI24, MIDN, GNL3L, HTT, PSME1, ANKHD1, MRPL52, LARP1B, MYH9, GFPT1,
VPS16, FXR1, CRYZL2P, SKIC2, BAZ1B, MRPS21, FAM13B, UGDH, SERPIND1, SRSF1, BABAM1, CCT4, DCXR, TNFRSF12A, RPL10A, RPLP0, CHD1, CIZ1, MYL12B, PDHB, EIF3G, MRGBP, IMPDH2, PGAM5, TUBB4B,
KMT2B, DTX2P1-UPK3BP1-PMS2P11, PPFIA3, CCHCR1, SMIM3, RNU6-2, RPL22L1, FBXW5, UBE2J2, PTBP2, GADD45A, FNBP4, RFFL, C2orf42, TNFRSF21, ORMDL3, PIP4K2B, CEP250, DHX38, UBA52, MBTD1, RNF43, TRMT11, XRCC6, MAN2A1,
SLC23A2, LAMTOR1, SOD1, LUC7L, NDUFA7, BMS1P20, MPG, PDRG1, WDR46, FUOM, A2M, RBM38, ARHGEF40, PRPF19, SLC1A5, CHD3, CDC73, CD151, FAM107B, FAM193B, GTF2I, CYB5R3, SLC25A6, SNORC, C3,
LYPLA1, RAF1, ZNF747, OVOL2, RPL24, RNF10, GPRC5C, AP1G1, APOC4-APOC2, APOH, RNF220, PUS10, ANLN, TCEAL1, RCE1, MGAT4B, NQO2, MID1IP1, FBXO3, SPTBN1, RPS27A, ACTR8, ARL16, PCIF1, KCTD2,
MRPL12, PFKFB4, RBPMS, TXNIP, EFNA1, HERPUD1, FOXN2, OGFR, COL9A3, FZD5, COL27A1, SEC14L1, DVL2, UBE2F-SCLY, CCDC6, SLC35E2B, SRSF2, FBXO44, SSR1, SNX17, BUD23, AKT1S1, INO80B-WBP1, IRF2BP2, ARMC5,
RHOU, LSM1, RPL22, MIR6779, SNRPB, TMED5, GPX1, VPS36, GSN, PTPRU, AKR1A1, RALGAPA2, PMM2, VASN, OLA1, C8G, MRPS25, TUT7, HACL2, AKAP10, KHSRP, RAB3GAP1, TFPI, ATAD3A, CEMIP2,
PAXX, COG8, NDUFA10, MIR4641, INTS1, VMA12, CFB, VDAC1, B4GALNT4, RPL12, LAS1L, PRR14, RBM17, SCAMP4, CRB3, CHD9, LGALS3BP, ULK1, EIF4G2, DHRS3, TTC21B, CCDC24, APOM, ENGASE, TMEM63B,
ZFP91-CNTF, ACTN1, FKBP4, RPL6, GSE1, RNF5, PISD, SLC25A37, MAP2K2, KTN1, CDK13, PCK1, FGFR3, C2orf72, PHACTR4, MEF2D, KSR1, SLX9, FGFR1, DEPDC1B, PDE8A, MKNK2, ORC2, ARF1, HEIH,
MAP2K4, PCNX3, CALR, UBE2Q1, RARS2, EXOSC2, TPT1, DUSP6, WNK2, CAD, MATN3, PRKCD, LARP1, ILF3, TSC2, ALDOA, SCFD1, SNHG8, CERS2, DHX8, WDR27, GYS1, TULP3, ST6GALNAC6, MIR6513,
EIF4B, CYC1, ROBO1, VSIG10, TMEM51, FLOT1, SLC25A4, SEMA4G, NDUFAB1, DDX12B, MIR7703, MTG1, H2AZ1, CALM1, ZFX, INSR, RPL28, LMTK3, PMF1, STAT5B, ATP6AP1, HMGB1, SNX5, SLF2, YRDC,
LMF2, TMEM198, PSMD3, ZNF3, RPL7L1, WDR45B, GCSH, PLSCR1, ANKRD9, CLSTN3, KMT2C, PRRC2C, CNOT3, SPPL2B, ZNF408, SEC24A, PRR12, IGF2, HAUS6, RNU6-42P, KDELR2, IDH3B, RALY, PRXL2A, LZTS2,
SIRT7, TYMS, SH3BP1, BOD1L1, SF3B2, GLUL, RNF149, POR, COG2, URB1, MYC, RNU6-32P, TRIP10, MXD3, SYNE4, TMEM98, CHD2, DCAF11, FKBP2, PAM16, MIA3, SHC1, CNOT9, CREB1, ABHD14A-ACY1,
HNMT, MINK1, TSR1, TEX10, MIR4651, CYP4F11, ZC3H15, C1orf52, FAM216A, AKIRIN2, LONP1, PPP1CB, ZFR, ZBTB20, SNORA70, IL4R, NOB1, TNPO1, PRPF6, RPL9, SET, CRLF1, GIGYF2, YTHDF3, UBE3C,
CNPPD1, HJURP, PAWR, PUM2, VAPA, TBCB, LTV1, TAF1, PPP2R3B, JAG1, PTGES3, TGFBR2, NME3, PAF1, LRP5L, SS18L1, RRP7BP, GTPBP6, CCDC106, CPOX, LENG8, FGG, EXOC3L4, GADD45B, SERF2,
GATM, ARIH2, ARHGEF1, KAZN, PCYT2, TRNP1, SLC3A2, DRG2, SPAG4, ATXN10, NPRL3, MTR, DHRS2, PPP1R37, BSDC1, LSS, DECR2, NAPB, USP7, TCF25, SH3BP4, MYRF, SGK1, TRUB1, RPS6KA3,
ACSF2, INCENP, CCND1, LARP4B, KDM7A, RANBP10, ALKBH5, SCAP, NOL4L, MED15, LSM12, MED22, ABCF2, VWA1, TMSB10, TRPV1, RPS3, NADK, ZNF354B, CLK3, GRN, FOXK2, SMURF1, PUF60, NUP58,
POLR1A, STAT6, NR1H3, VPS52, WDR82, LEMD2, ZNF274, VAPB, RPS7, SNX9, EPB41L1, RAD23B, MRPL21, CAPN12, FNDC3B, PHYHIPL, OGA, SERBP1, MTDH, FHIP2B, SCN9A, TLE3, NR2F2, TFAM, CIAO2B,
TUFM, OSGIN1, POLRMT, MAPRE1, LMNA, TMEM181, IPO5, TEAD4, SBNO1, DYNLL2, SPAG9, ABCA1, CNOT12, BCLAF1, TAF15, NGLY1, PARD6B, PKM, NACC2, MLEC, ATP1A1, SPHK1, POMK, MAP2K3, HMGA2,
PRPF40A, ELOVL5, EPHB4, PRDX1, TGFBI, CWC25, PRELID1, DNAJC7, BCL2L2, MAD2L1BP, ZFAND1, ZMYM3, IDH1, CES1, PPP6R3, FOXN3, UBALD2, THPO, ATP2A2, IDI1, SELENOI, SNORD107, WDR36, CHMP4A, BNIP3,
NUP85, LLGL2, COX4I1, CSNK2B, RPS29, ARLN, UBE2D3, CDK6, TTC17, RPL7, RARRES2, UHRF1, NSMF, GRB2, RETSAT, RALGAPA1, SMC4, GUSB, SMIM1, MRS2, SRCAP, SPATS2L, SFPQ, EDEM1, NUP188,
EIF3A, BCL2L2-PABPN1, MTCH1, DCAF7, RBMX, PSME2, CTR9, UIMC1, CTDSP1, COPA, RNF4, ARL4D, FAT1, DMTN, G2E3, CBX8, CORO7-PAM16, SRM, CHERP, RBL2, FOXRED1, DHX34, NEK6, GPBP1L1, FUBP1,
SUPT5H, PAPOLA, INTS11, HNRNPAB, BRD7, MARCHF7, POLR2A, SNRPD3, NAA40, HEATR6, FPGS, DDX55, APOA1, TCOF1, SOD2, COPZ1, PHF20, ITFG2, NPC1L1, CHCHD10, RNU6-13P, GTPBP1, PPT2-EGFL8
